# PMC11211258__F1

Organism: Homo sapiens
Source: Harmonizome dataset PFOCR Pathway Figure Associations 2024
Set type: pathway
Association: protein-pathway associations extracted from figures in published literature
Measurement: association by literature curation

Unlocking the potential of pyroptosis in tumor immunotherapy: a new horizon in cancer treatment (Pathway Figure Optical Character Recognition, )

Genes (9):
AIM2, GSDMB, GSDMC, GSDMD, GSDME, GZMA, GZMB, IRF8, NLRP3

Study: PMC11211258
Link: https://pfocr.wikipathways.org/figures/PMC11211258__F1.html
